Phenotype: resistance to chemicals: decreased (itraconazole)
Species: Nakaseomyces glabratus CBS 138
Database: Candida Genome Database phenotype annotations
Parent terms: is a resistance to chemicals: decreased

Genes whose perturbation gives this phenotype (10):
- CDR1 (pleiotropic drug resistance family ABC transporter): null, haploid, classical genetics PMID:10543759
- EPA3 (EPA3): null, haploid, classical genetics PMID:30348666
- GAS1: null, haploid, classical genetics PMID:26512119
- HAP1A: null, haploid, classical genetics PMID:35050001
- KEX2 (kexin KEX2): null, haploid, classical genetics PMID:11580846
- PDR1 (drug-responsive transcription factor PDR1): null, haploid, classical genetics PMID:16569856
- PDR16 (phosphatidylinositol transporter): null, haploid, classical genetics PMID:23939632
- SNQ2 (pleiotropic drug resistance family ABC transporter): null, haploid, classical genetics PMID:18312269
- TPO1_1: null, haploid, classical genetics PMID:26512119
- TPO1_2 (MFS transporter): null, haploid, classical genetics PMID:26512119
